negative regulation of immune response to tumor cell
Mus musculus, Gene Ontology annotations

Any process that stops, prevents, or reduces the frequency, rate, or extent of an immune response to tumor cell.

Identifier: GO:0002838
Synonyms: down regulation of immune response to tumor cell; down-regulation of immune response to tumor cell; downregulation of immune response to tumor cell; negative regulation of immune response to tumour cell
Parent terms: is a negative regulation of response to tumor cell; is a regulation of immune response to tumor cell; is a negative regulation of immune response
Regulates: negatively regulates immune response to tumor cell
Child terms with annotated genes: negative regulation of T cell mediated immune response to tumor cell (15); negative regulation of natural killer cell mediated immune response to tumor cell (4)
Aspect: biological process
Evidence codes: IMP mutant phenotype

Genes annotated directly (1):
- Havcr2 (hepatitis A virus cellular receptor 2): involved in, IMP PMID:22842346

Further genes annotated to more specific terms (18):
Ywhag, Fbxo38, Tgfb1, 4930438A08Rik, Ceacam1, Ahr, Cd274, Klre1, Lao1, Lag3, Usp5, Prkaa1, Il4i1, Pdcd1, Mapk3, Ufl1, Muc4, Klhl22
